# negative regulation of integrin-mediated signaling pathway

Organism: Bos taurus
Source: Gene Ontology annotations
Aspect: biological process
Evidence codes: ISS sequence or structural similarity

Any process that stops, prevents or reduces the frequency, rate or extent of integrin-mediated signaling pathway.

Genes annotated directly (1):
- PHACTR4 (phosphatase and actin regulator 4): involved in, ISS

Identifier: GO:2001045
Synonyms: negative regulation of integrin-mediated signalling pathway
Parent terms: is a negative regulation of signal transduction; is a regulation of integrin-mediated signaling pathway
Regulates: negatively regulates integrin-mediated signaling pathway
